Organism: Sus scrofa
Source: Gene Ontology annotations
Aspect: biological process
Evidence codes: IBA biological aspect of ancestor; IEA electronic annotation; ISS sequence or structural similarity

Genes annotated directly (4):
- DNAJC28 (DnaJ heat shock protein family (Hsp40) member C28): involved in, IBA
- HCRT (hypocretin neuropeptide precursor): involved in, IBA
- MC5R (melanocortin 5 receptor): involved in, IEA; ISS
- STAT3 (signal transducer and activator of transcription 3): involved in, ISS

Genes annotated directly: involved in, IEA (4):
SQSTM1, TRPM2, FTO, CIDEA

Further genes annotated to more specific terms (19):
C16orf74 CKB EGR1 IL1B LOC100519130 LOC102165761 LOC110255300 LOC110258578 LOC110258579 MIMS1 NR1D1 PM20D1 SCT SLC25A4 SLC25A5 TNFRSF11A UCP2 UCP3 ZBTB7B

GO term: temperature homeostasis
A homeostatic process in which an organism modulates its internal body temperature.
Identifier: GO:0001659
Synonyms: thermoregulation
Parent terms: is a multicellular organismal-level homeostasis
Child terms with annotated genes: heat generation (4); circadian temperature homeostasis (3); adaptive thermogenesis (12)
